# Elevated expression in Peritubular myoid cells (cell type)

Organism: Homo sapiens
Source: Human Protein Atlas

Genes (363):
- ARX: (cell type enhanced, 109.1 nCPM)
- EPDR1: (cell type enhanced, 83.6 nCPM)
- SLITRK4 (SLIT and NTRK like family member 4): (cell type enhanced, 19.7 nCPM)
- MATN3: (cell type enhanced, 5.1 nCPM)
- TMEM204: (cell type enhanced, 71.5 nCPM)
- CAV1: (cell type enhanced, 495.1 nCPM)
- OSR1: (cell type enhanced, 44.9 nCPM)
- KANK2: (cell type enhanced, 270.3 nCPM)
- SLC35G1: (cell type enhanced, 57.5 nCPM)
- BST2: (cell type enhanced, 349.1 nCPM)
- IGFBP6: (cell type enhanced, 1382.1 nCPM)
- CTSK: (cell type enhanced, 135.5 nCPM)
- LTBP4 (latent transforming growth factor beta binding protein 4): (cell type enhanced, 760.4 nCPM)
- ADGRA2: (cell type enhanced, 53.4 nCPM)
- HSPA12B: (cell type enhanced, 14.3 nCPM)
- SMARCD3: (cell type enhanced, 107.0 nCPM)
- DPEP1 (dipeptidase 1): (group enriched, 1128.1 nCPM)
- PAPLN: (cell type enhanced, 119.5 nCPM)
- C3orf70 (chromosome 3 open reading frame 70): (cell type enhanced, 58.1 nCPM)
- ZCCHC24: (cell type enhanced, 81.4 nCPM)
- KCNIP1: (cell type enhanced, 543.9 nCPM)
- EBF1 (EBF transcription factor 1): (cell type enhanced, 790.4 nCPM)
- TCEAL4: (cell type enhanced, 1642.0 nCPM)
- P2RX2: (cell type enhanced, 2.4 nCPM)
- PSRC1: (cell type enhanced, 43.6 nCPM)
- OLFML1 (olfactomedin like 1): (cell type enhanced, 37.4 nCPM)
- CD34: (cell type enhanced, 136.7 nCPM)
- LAMC3: (group enriched, 772.4 nCPM)
- MEOX2: (cell type enhanced, 59.8 nCPM)
- CFH: (cell type enhanced, 42.9 nCPM)
- PASK: (cell type enhanced, 29.0 nCPM)
- ANXA6: (cell type enhanced, 216.4 nCPM)
- ASPA: (cell type enhanced, 85.0 nCPM)
- L1TD1: (cell type enhanced, 18.8 nCPM)
- BEX3: (cell type enhanced, 973.2 nCPM)
- SHISA6: (cell type enhanced, 220.3 nCPM)
- C1orf216: (cell type enhanced, 18.4 nCPM)
- PLK5: (cell type enhanced, 115.7 nCPM)
- SSPN: (cell type enhanced, 248.5 nCPM)
- RAI2: (cell type enhanced, 77.7 nCPM)
- CILP: (cell type enhanced, 82.6 nCPM)
- CLMP: (cell type enhanced, 161.2 nCPM)
- C1QTNF2: (cell type enhanced, 28.5 nCPM)
- PDPN: (cell type enhanced, 72.0 nCPM)
- PLAC1: (cell type enhanced, 12.6 nCPM)
- ECM2: (cell type enhanced, 110.1 nCPM)
- DCAF12L2: (cell type enhanced, 4.4 nCPM)
- EMILIN1: (cell type enhanced, 191.3 nCPM)
- BNC2: (cell type enhanced, 578.5 nCPM)
- OLFML2B: (cell type enhanced, 41.8 nCPM)
- INSL3: (group enriched, 771.9 nCPM)
- INSR: (cell type enhanced, 827.8 nCPM)
- VGLL3 (vestigial like family member 3): (cell type enhanced, 253.8 nCPM)
- TCEAL1: (cell type enhanced, 365.2 nCPM)
- CYP26B1: (group enriched, 235.8 nCPM)
- FKBP10: (cell type enhanced, 58.9 nCPM)
- PRELP: (cell type enhanced, 199.9 nCPM)
- HSF4: (cell type enhanced, 34.1 nCPM)
- COL6A2: (group enriched, 543.3 nCPM)
- TNS2: (cell type enhanced, 130.8 nCPM)
- TPM2: (cell type enhanced, 1764.0 nCPM)
- ADCY5 (adenylate cyclase 5): (cell type enhanced, 288.5 nCPM)
- ITGA11: (cell type enhanced, 52.5 nCPM)
- IRAG1 (inositol 1,4,5-triphosphate receptor associated 1): (cell type enhanced, 46.4 nCPM)
- FZD2: (cell type enhanced, 35.1 nCPM)
- TNS1: (cell type enhanced, 855.9 nCPM)
- TMEM200B: (cell type enhanced, 15.2 nCPM)
- NT5C1A: (cell type enhanced, 4.3 nCPM)
- NUDT11: (cell type enhanced, 15.1 nCPM)
- EXOC3L1: (cell type enhanced, 20.2 nCPM)
- FZD1: (cell type enhanced, 50.3 nCPM)
- MINDY4B: (cell type enhanced, 2.6 nCPM)
- TSHZ1: (cell type enhanced, 224.3 nCPM)
- KIAA1755: (cell type enhanced, 29.9 nCPM)
- CCDC102A: (cell type enhanced, 32.6 nCPM)
- NEXN: (cell type enhanced, 454.0 nCPM)
- BEND5: (cell type enhanced, 16.5 nCPM)
- RUNX1T1: (cell type enhanced, 328.3 nCPM)
- COL5A1 (collagen type V alpha 1 chain): (cell type enhanced, 99.2 nCPM)
- RASD1: (cell type enhanced, 416.6 nCPM)
- FIBIN: (cell type enhanced, 37.4 nCPM)
- FSTL1: (cell type enhanced, 295.7 nCPM)
- NRK: (cell type enhanced, 81.9 nCPM)
- RAB3IL1 (RAB3A interacting protein like 1): (cell type enhanced, 46.1 nCPM)
- ALLC: (cell type enhanced, 16.5 nCPM)
- MYL10: (group enriched, 3.2 nCPM)
- LAMA2: (cell type enhanced, 1698.9 nCPM)
- KCNIP3: (cell type enhanced, 61.9 nCPM)
- NRXN2: (cell type enhanced, 64.9 nCPM)
- MYLK: (cell type enhanced, 652.1 nCPM)
- LPAR4: (cell type enhanced, 6.5 nCPM)
- PWWP3B: (cell type enhanced, 127.9 nCPM)
- PEMT: (cell type enhanced, 361.0 nCPM)
- AEBP1: (cell type enhanced, 560.3 nCPM)
- FOXC2: (cell type enhanced, 36.1 nCPM)
- DCDC2C: (cell type enhanced, 112.5 nCPM)
- DACT3: (cell type enhanced, 14.7 nCPM)
- GREB1 (growth regulating estrogen receptor binding 1): (cell type enhanced, 126.1 nCPM)
- IL34: (cell type enhanced, 63.2 nCPM)
- ARHGAP20: (cell type enhanced, 108.4 nCPM)
- ITGB1BP2: (cell type enhanced, 8.1 nCPM)
- FGF10: (cell type enhanced, 53.8 nCPM)
- REM1: (cell type enhanced, 13.9 nCPM)
- TENM2: (cell type enhanced, 621.7 nCPM)
- LPAR1: (cell type enhanced, 219.7 nCPM)
- LIMS2: (cell type enhanced, 53.1 nCPM)
- PPP1R14A: (cell type enhanced, 596.2 nCPM)
- NGFR: (cell type enhanced, 30.4 nCPM)
- MXRA8: (cell type enhanced, 176.2 nCPM)
- COL15A1: (cell type enhanced, 730.8 nCPM)
- GLI1: (group enriched, 53.8 nCPM)
- TAGLN: (cell type enhanced, 1928.7 nCPM)
- TWIST2: (cell type enhanced, 2.2 nCPM)
- ANGPTL5: (cell type enhanced, 16.3 nCPM)
- PKNOX2: (cell type enhanced, 109.5 nCPM)
- ITGA9: (cell type enhanced, 509.9 nCPM)
- SOCS2: (cell type enhanced, 92.5 nCPM)
- GSTM5: (cell type enhanced, 107.8 nCPM)
- IGF1: (cell type enhanced, 252.0 nCPM)
- CAVIN1: (cell type enhanced, 412.9 nCPM)
- MYH11: (group enriched, 550.0 nCPM)
- CRISPLD2 (cysteine rich secretory protein LCCL domain containing 2): (cell type enhanced, 425.3 nCPM)
- FOXS1: (group enriched, 53.9 nCPM)
- PDGFRA: (group enriched, 333.9 nCPM)
- ACADL: (cell type enhanced, 162.3 nCPM)
- CBLN4: (cell type enhanced, 44.4 nCPM)
- PENK: (cell type enhanced, 213.7 nCPM)
- TMEM119: (cell type enhanced, 27.8 nCPM)
- TIMP1: (cell type enhanced, 1506.2 nCPM)
- CYP1B1: (cell type enhanced, 183.6 nCPM)
- IL17B: (cell type enhanced, 18.0 nCPM)
- CYP11A1: (cell type enhanced, 67.3 nCPM)
- HSPB6 (heat shock protein family B (small) member 6): (cell type enhanced, 195.1 nCPM)
- HIC1: (cell type enhanced, 52.1 nCPM)
- CNPY4 (canopy FGF signaling regulator 4): (cell type enhanced, 29.6 nCPM)
- PLA2G5: (cell type enhanced, 243.6 nCPM)
- PDGFRB (platelet derived growth factor receptor beta): (cell type enhanced, 293.7 nCPM)
- ITM2A: (cell type enhanced, 110.5 nCPM)
- ECEL1: (cell type enhanced, 21.0 nCPM)
- OSR2: (cell type enhanced, 813.0 nCPM)
- SSC5D: (cell type enhanced, 22.4 nCPM)
- HEYL: (cell type enhanced, 124.8 nCPM)
- ENTPD2: (cell type enhanced, 98.8 nCPM)
- SPARCL1: (cell type enhanced, 2437.5 nCPM)
- TRIB2: (cell type enhanced, 82.6 nCPM)
- HS6ST2: (cell type enhanced, 163.0 nCPM)
- NID1: (cell type enhanced, 201.4 nCPM)
- CDH11: (cell type enhanced, 166.2 nCPM)
- IFI44L: (cell type enhanced, 63.8 nCPM)
- KCND1: (cell type enhanced, 3.9 nCPM)
- LAG3: (cell type enhanced, 69.4 nCPM)
- ENPP1: (cell type enhanced, 121.3 nCPM)
- AIRE: (cell type enhanced, 1.2 nCPM)
- SLC51A: (cell type enhanced, 95.7 nCPM)
- PABPC5: (cell type enhanced, 9.3 nCPM)
- HTRA3: (cell type enhanced, 44.1 nCPM)
- ADGRB1 (adhesion G protein-coupled receptor B1): (cell type enhanced, 19.2 nCPM)
- MAP1A: (cell type enhanced, 77.4 nCPM)
- CCDC194: (cell type enhanced, 7.7 nCPM)
- PTGIS: (cell type enhanced, 227.3 nCPM)
- PNMA1: (cell type enhanced, 75.2 nCPM)
- MYMX: (cell type enhanced, 1.8 nCPM)
- SEMA3D: (cell type enhanced, 190.4 nCPM)
- TRBC2: (cell type enhanced, 44.6 nCPM)
- IGFN1: (cell type enhanced, 17.2 nCPM)
- C1QTNF7: (cell type enhanced, 60.5 nCPM)
- RCN3: (cell type enhanced, 41.6 nCPM)
- FAM153A: (cell type enhanced, 46.7 nCPM)
- MYOZ3: (group enriched, 63.1 nCPM)
- WIPF3: (cell type enhanced, 186.3 nCPM)
- PTGDS: (cell type enhanced, 43551.7 nCPM)
- PDE5A: (cell type enhanced, 329.7 nCPM)
- MFAP4: (cell type enhanced, 206.9 nCPM)
- PTRH1: (cell type enhanced, 83.7 nCPM)
- IGFBP5: (cell type enhanced, 923.4 nCPM)
- TCEAL7: (cell type enhanced, 36.0 nCPM)
- ANKDD1A: (cell type enhanced, 155.1 nCPM)
- SCARF2: (cell type enhanced, 30.5 nCPM)
- MAMDC2: (cell type enhanced, 129.7 nCPM)
- SPARC: (cell type enhanced, 1057.7 nCPM)
- PROK1: (cell type enhanced, 620.3 nCPM)
- GLT8D2: (cell type enhanced, 82.9 nCPM)
- FOXL1: (cell type enhanced, 10.7 nCPM)
- PTCH2: (group enriched, 756.4 nCPM)
- MRC2: (cell type enhanced, 166.8 nCPM)
- C1S: (cell type enhanced, 642.6 nCPM)
- PTMS: (cell type enhanced, 615.6 nCPM)
- PRPS2: (cell type enhanced, 2294.5 nCPM)
- ZNF423: (cell type enhanced, 126.9 nCPM)
- FAM9B: (cell type enhanced, 17.6 nCPM)
- LRRN4CL: (cell type enhanced, 18.3 nCPM)
- OMD: (cell type enhanced, 173.2 nCPM)
- DPT: (cell type enhanced, 83.5 nCPM)
- NCKAP5L: (cell type enhanced, 126.0 nCPM)
- TCF23: (cell type enhanced, 29.3 nCPM)
- TGFB1I1: (cell type enhanced, 160.6 nCPM)
- PCDH18 (protocadherin 18): (cell type enhanced, 62.6 nCPM)
- MPPED1 (metallophosphoesterase domain containing 1): (cell type enhanced, 47.8 nCPM)
- GLI2: (cell type enhanced, 118.0 nCPM)
- NXPH3: (cell type enhanced, 17.4 nCPM)
- AOC3 (amine oxidase copper containing 3): (cell type enhanced, 72.4 nCPM)
- RGN: (cell type enhanced, 104.4 nCPM)
- PDLIM7: (cell type enhanced, 289.6 nCPM)
- IGFBP7: (cell type enhanced, 11371.6 nCPM)
- MSC: (cell type enhanced, 35.9 nCPM)
- SMIM41: (cell type enhanced, 41.3 nCPM)
- ACTA2 (actin alpha 2, smooth muscle): (cell type enhanced, 4824.3 nCPM)
- TCF21: (cell type enhanced, 108.2 nCPM)
- EFEMP2: (cell type enhanced, 99.6 nCPM)
- MICAL2: (cell type enhanced, 311.3 nCPM)
- F3: (cell type enhanced, 763.1 nCPM)
- NCKIPSD: (cell type enhanced, 45.9 nCPM)
- CACNA1H: (cell type enhanced, 32.9 nCPM)
- MARVELD1 (MARVEL domain containing 1): (cell type enhanced, 44.2 nCPM)
- RASL12: (cell type enhanced, 68.6 nCPM)
- ZFP92: (cell type enhanced, 5.6 nCPM)
- VIT: (cell type enhanced, 55.0 nCPM)
- MYOC: (group enriched, 33.2 nCPM)
- BGN: (cell type enhanced, 761.2 nCPM)
- ANKRD35: (cell type enhanced, 40.6 nCPM)
- COL6A3: (cell type enhanced, 158.0 nCPM)
- FLRT2: (cell type enhanced, 389.8 nCPM)
- LHX9: (group enriched, 62.0 nCPM)
- SLC35F4: (cell type enhanced, 144.4 nCPM)
- ZBTB8A (zinc finger and BTB domain containing 8A): (cell type enhanced, 30.1 nCPM)
- RAB34: (cell type enhanced, 146.0 nCPM)
- ADAMTS6: (cell type enhanced, 100.8 nCPM)
- GASK1A: (cell type enhanced, 43.6 nCPM)
- APOE: (cell type enhanced, 4351.8 nCPM)
- KLHL42: (cell type enhanced, 221.9 nCPM)
- EDNRA: (cell type enhanced, 161.1 nCPM)
- CPXM2: (cell type enhanced, 139.7 nCPM)
- HOXD8: (cell type enhanced, 47.5 nCPM)
- BAIAP2L2: (cell type enhanced, 92.4 nCPM)
- COL16A1: (cell type enhanced, 141.4 nCPM)
- PAK3: (cell type enhanced, 497.8 nCPM)
- LTBP2: (cell type enhanced, 99.1 nCPM)
- MSRB3: (cell type enhanced, 304.3 nCPM)
- LAMB1: (cell type enhanced, 302.8 nCPM)
- FBLN5: (group enriched, 856.1 nCPM)
- CYGB: (cell type enhanced, 27.6 nCPM)
- CCL26: (cell type enhanced, 6.5 nCPM)
- ENPP6: (group enriched, 52.1 nCPM)
- ELN: (cell type enhanced, 347.1 nCPM)
- TCEAL5: (cell type enhanced, 26.9 nCPM)
- NISCH (nischarin): (cell type enhanced, 367.2 nCPM)
- KLHDC8A: (cell type enhanced, 34.5 nCPM)
- SNAI2: (cell type enhanced, 57.1 nCPM)
- TIMP3: (cell type enhanced, 2271.6 nCPM)
- MMP23B: (cell type enhanced, 14.9 nCPM)
- PODN: (cell type enhanced, 326.0 nCPM)
- PDZRN4: (cell type enhanced, 1469.3 nCPM)
- TIMP2: (cell type enhanced, 828.1 nCPM)
- FBLIM1: (cell type enhanced, 235.4 nCPM)
- TSHZ2: (cell type enhanced, 2232.5 nCPM)
- FXYD6: (cell type enhanced, 5.7 nCPM)
- HIF3A: (cell type enhanced, 346.1 nCPM)
- LCNL1: (cell type enhanced, 159.7 nCPM)
- PI16: (group enriched, 198.5 nCPM)
- LAYN: (cell type enhanced, 52.4 nCPM)
- KALRN: (cell type enhanced, 539.3 nCPM)
- ADAMTS12: (cell type enhanced, 172.7 nCPM)
- OGN: (cell type enhanced, 201.3 nCPM)
- CYBRD1: (cell type enhanced, 264.1 nCPM)
- C1orf54: (cell type enhanced, 129.2 nCPM)
- WNT2B: (cell type enhanced, 194.3 nCPM)
- HOXD3: (cell type enhanced, 65.4 nCPM)
- NPTX2: (group enriched, 304.2 nCPM)
- FBN1: (cell type enhanced, 574.9 nCPM)
- SMO: (cell type enhanced, 43.8 nCPM)
- B3GNT9: (cell type enhanced, 15.9 nCPM)
- ASIP: (cell type enhanced, 40.6 nCPM)
- TBX2: (cell type enhanced, 83.8 nCPM)
- MYL9: (cell type enhanced, 1667.8 nCPM)
- SMOC1: (cell type enhanced, 230.3 nCPM)
- SLF2: (cell type enhanced, 233.3 nCPM)
- F10: (cell type enhanced, 233.2 nCPM)
- CCN2 (cellular communication network factor 2): (cell type enhanced, 439.4 nCPM)
- NUDT10: (cell type enhanced, 26.0 nCPM)
- SRPX: (cell type enhanced, 115.8 nCPM)
- SLC6A11: (cell type enhanced, 43.5 nCPM)
- WFIKKN2: (cell type enhanced, 22.1 nCPM)
- NLGN3: (cell type enhanced, 33.8 nCPM)
- PDGFRL: (cell type enhanced, 69.9 nCPM)
- INSYN2A: (cell type enhanced, 82.9 nCPM)
- FLNA (filamin A): (cell type enhanced, 522.7 nCPM)
- LRP1: (cell type enhanced, 279.1 nCPM)
- THY1: (cell type enhanced, 78.7 nCPM)
- CNN1: (cell type enhanced, 185.1 nCPM)
- EHD2: (cell type enhanced, 101.4 nCPM)
- LAMB2: (cell type enhanced, 165.1 nCPM)
- TCEAL3: (cell type enhanced, 234.3 nCPM)
- LDB2: (cell type enhanced, 326.1 nCPM)
- B3GALT2: (cell type enhanced, 19.4 nCPM)
- FHL2 (four and a half LIM domains 2): (cell type enhanced, 1236.9 nCPM)
- FBLN2: (cell type enhanced, 263.7 nCPM)
- NR5A1: (cell type enhanced, 16.0 nCPM)
- SLC22A3: (cell type enhanced, 125.5 nCPM)
- WFDC1: (cell type enhanced, 271.8 nCPM)
- MAMLD1: (cell type enhanced, 105.9 nCPM)
- PLEKHF1: (cell type enhanced, 74.3 nCPM)
- SCUBE1: (cell type enhanced, 68.1 nCPM)
- NUMBL: (cell type enhanced, 55.1 nCPM)
- NBL1: (cell type enhanced, 363.1 nCPM)
- ARHGAP10: (cell type enhanced, 685.9 nCPM)
- PODNL1: (cell type enhanced, 1.7 nCPM)
- CHST7: (cell type enhanced, 58.0 nCPM)
- NR2F2: (cell type enhanced, 687.8 nCPM)
- GREB1L: (cell type enhanced, 693.8 nCPM)
- PIANP: (cell type enhanced, 13.2 nCPM)
- DCN: (cell type enhanced, 1956.0 nCPM)
- MATN2: (cell type enhanced, 321.4 nCPM)
- SMOC2: (cell type enhanced, 1219.1 nCPM)
- COL1A2: (cell type enhanced, 728.6 nCPM)
- GATA4 (GATA binding protein 4): (cell type enhanced, 6.8 nCPM)
- GNRH1: (cell type enhanced, 15.1 nCPM)
- TMEM35A: (cell type enhanced, 19.4 nCPM)
- COX7A1 (cytochrome c oxidase subunit 7A1): (cell type enhanced, 212.4 nCPM)
- MMP2: (cell type enhanced, 428.9 nCPM)
- IL17RD: (cell type enhanced, 45.1 nCPM)
- SFRP4: (cell type enhanced, 185.7 nCPM)
- MRGPRF: (cell type enhanced, 101.6 nCPM)
- CCDC8: (cell type enhanced, 56.8 nCPM)
- ANGPTL1 (angiopoietin like 1): (cell type enhanced, 298.5 nCPM)
- APOD: (cell type enhanced, 1097.2 nCPM)
- KLF8: (cell type enhanced, 48.6 nCPM)
- TMEM100: (cell type enhanced, 50.2 nCPM)
- HOXD9: (cell type enhanced, 23.7 nCPM)
- LOX: (cell type enhanced, 35.7 nCPM)
- RASSF2: (cell type enhanced, 180.0 nCPM)
- DPYSL3: (cell type enhanced, 329.3 nCPM)
- KCNMB1: (cell type enhanced, 343.8 nCPM)
- PLAC9: (cell type enhanced, 616.8 nCPM)
- MYOCD: (group enriched, 245.3 nCPM)
- GPR173: (cell type enhanced, 86.2 nCPM)
- TMEM47: (cell type enhanced, 91.5 nCPM)
- SNED1: (cell type enhanced, 962.5 nCPM)
- HCFC1R1: (cell type enhanced, 171.8 nCPM)
- RGMA (repulsive guidance molecule BMP co-receptor a): (cell type enhanced, 165.5 nCPM)
- COPZ2: (cell type enhanced, 40.7 nCPM)
- MARCKSL1: (cell type enhanced, 534.7 nCPM)
- PTCH1: (cell type enhanced, 686.1 nCPM)
- PKDCC: (cell type enhanced, 176.2 nCPM)
- GSTM1 (glutathione S-transferase mu 1): (cell type enhanced, 4.1 nCPM)
- NACAD: (cell type enhanced, 11.1 nCPM)
- NSMF: (cell type enhanced, 83.6 nCPM)
- POGLUT2: (cell type enhanced, 11.4 nCPM)
- NMUR1: (cell type enhanced, 10.3 nCPM)
- ENG: (cell type enhanced, 1903.9 nCPM)
- LMOD1 (leiomodin 1): (cell type enhanced, 413.2 nCPM)
- MUSK (muscle associated receptor tyrosine kinase): (cell type enhanced, 183.2 nCPM)
- SOD3: (cell type enhanced, 325.1 nCPM)
- COL6A1: (cell type enhanced, 269.5 nCPM)
- P3H3: (cell type enhanced, 53.8 nCPM)
- MAGED2 (MAGE family member D2): (cell type enhanced, 278.5 nCPM)
- RGS22: (cell type enhanced, 205.4 nCPM)
- CALD1: (cell type enhanced, 2468.1 nCPM)
- THBD: (cell type enhanced, 269.2 nCPM)
- SHROOM2: (cell type enhanced, 149.0 nCPM)
- ENSG00000289697: (cell type enhanced, 1.2 nCPM)
- CD300LG: (cell type enhanced, 29.2 nCPM)
- NT5DC2: (cell type enhanced, 137.1 nCPM)
- ADAMTSL5: (cell type enhanced, 19.9 nCPM)
